asphyxiating thoracic dystrophy
Rattus norvegicus, Rat Genome Database disease ontology annotations

A bone development disease characterized by skeletal abnormalities and resulting in difficulty in breathing caused by mutations that result in ciliopathy.

Identifier: DOID:0050592
Synonyms: asphyxiating thoracic dystrophy (ATD); Jeune's syndrome; Jeune syndrome; Jeune thoracic dysplasia; Jeune thoracic dystrophy; short rib-polydactyly syndrome
Parent terms: is a polydactyly; is a syndrome; is a osteochondrodysplasia; is a Multiple Abnormalities
Child terms with annotated genes: short-rib thoracic dysplasia 18 with polydactyly (1); short-rib thoracic dysplasia 19 with or without polydactyly (1); asphyxiating thoracic dystrophy 1 (8); asphyxiating thoracic dystrophy 2 (1); asphyxiating thoracic dystrophy 3 (9); asphyxiating thoracic dystrophy 4 (1); asphyxiating thoracic dystrophy 5 (1); short-rib thoracic dysplasia 7 with or without polydactyly (1); short-rib thoracic dysplasia 10 with or without polydactyly (2); short-rib thoracic dysplasia 6 with or without polydactyly (11); short-rib thoracic dysplasia 13 with or without polydactyly (1); short-rib thoracic dysplasia 8 with or without polydactyly (1); short-rib thoracic dysplasia 11 with or without polydactyly (1); short-rib thoracic dysplasia 14 with polydactyly (1); short-rib thoracic dysplasia 9 with or without polydactyly (2); Short-Rib Thoracic Dysplasia 17 with or without Polydactyly (1); Short-Rib Thoracic Dysplasia 20 with Polydactyly (2); Short-Rib Thoracic Dysplasia 15 with Polydactyly (1); Short-Rib Thoracic Dysplasia 16 with or without Polydactyly (1); Short-Rib Thoracic Dysplasia 21 without Polydactyly (1); Short-Rib Thoracic Dysplasia 22 without Polydactyly (1); Beemer-Langer syndrome (5)
Evidence codes: ISO sequence orthology; ISS sequence or structural similarity

Genes annotated directly (29):
- Evc2 (EvC ciliary complex subunit 2): ISO from ClinVar PMID:16199547
- 4933427D14Rikl (RIKEN cDNA 4933427D14 gene like): ISO from ClinVar PMID:29138412
- Nek1 (NIMA-related kinase 1): ISO from CTD PMID:21211617; ISO from ClinVar PMID:21211617; ISO PMID:21211617; 1 more
- Lbr (lamin B receptor): ISO from ClinVar PMID:25741868
- Ttc21b (tetratricopeptide repeat domain 21B): ISO from CTD; ISO from ClinVar PMID:15133511; ISO from ClinVar PMID:16199547
- Dynlt2b (dynein light chain Tctex-type 2B): ISO from CTD
- Wdr19 (WD repeat domain 19): ISO from ClinVar PMID:16199547
- Dync2i1 (dynein 2 intermediate chain 1): ISO from CTD; ISO from ClinVar PMID:25741868
- Kiaa0586 (KIAA0586 homolog): ISO from CTD; ISO from ClinVar PMID:25741868
- Col2a1 (collagen type II alpha 1 chain): ISO from ClinVar PMID:17078022
- Ift172 (intraflagellar transport 172): ISO from CTD; ISO from ClinVar PMID:24140113
- Rab34 (RAB34, member RAS oncogene family): ISO from ClinVar PMID:25741868
- Sbds (Sbds, ribosome maturation factor): ISO from ClinVar PMID:12496757
- Fgfr3 (fibroblast growth factor receptor 3): ISO from ClinVar PMID:10
- Ift140 (intraflagellar transport 140): ISO from CTD; ISO from ClinVar PMID:22503633
- Ift54 (intraflagellar transport 54): ISO from ClinVar PMID:16199547
- Wdr35 (WD repeat domain 35): ISO from CTD; ISO from ClinVar PMID:22486404
- Ift80 (intraflagellar transport 80): ISO from ClinVar PMID:11727201; ISO from ClinVar PMID:16199547
- Dync2h1 (dynein cytoplasmic 2 heavy chain 1): ISO from ClinVar PMID:16199547; ISO from CTD PMID:22499340; ISO PMID:22499340
- Ift43 (intraflagellar transport 43): ISO from ClinVar PMID:21378380
- Cep120 (centrosomal protein 120): ISO from CTD
- Dync2i2 (dynein 2 intermediate chain 2): ISO from CTD; ISO from ClinVar PMID:25741868
- Intu (inturned planar cell polarity protein): ISO from ClinVar PMID:25741868
- Evc (EvC ciliary complex subunit 1): ISO from ClinVar PMID:25741868
- C2cd3 (C2 domain containing 3 centriole elongation regulator): ISO from ClinVar PMID:25741868
- Ift74 (intraflagellar transport 74): ISO from ClinVar PMID:17576681
- Dync2li1 (dynein cytoplasmic 2 light intermediate chain 1): ISO from CTD; ISO from ClinVar PMID:26077881
- Ift52 (intraflagellar transport 52): ISO from CTD; ISO from ClinVar PMID:28492532
- Smarcad1 (SNF2 related chromatin remodeling ATPase with DExD box 1): ISS from MouseDO

Genes annotated directly: ISO from ClinVar (7):
Grk2, Fam98c, Cilk1, Fuz, Ift88, Sltm, Flvcr1

Further genes annotated to more specific terms (8):
Fgf4, Ift81, Axin2, Dync1h1, Kif24, Krtcap3, Scn1b, Bag3
